# RNA polymerase assembly

Organism: Homo sapiens
Source: Harmonizome dataset CM4AI U2OS Cell Map Protein Localization Assemblies
Set type: biological term
Association: protein-biological term associations from integrated AP-MS interactions and IF imaging
Measurement: association by data aggregation

Genes (29):
- ARMC5 (armadillo repeat containing 5)
- CTDP1 (CTD phosphatase 1)
- GPN1 (GPN-loop GTPase 1)
- GPN3 (GPN-loop GTPase 3)
- PCF11 (PCF11 cleavage and polyadenylation factor subunit)
- POLR1D (RNA polymerase I and III subunit D)
- POLR2A (RNA polymerase II subunit A)
- POLR2B (RNA polymerase II subunit B)
- POLR2C (RNA polymerase II subunit C)
- POLR2D (RNA polymerase II subunit D)
- POLR2E (RNA polymerase II, I and III subunit E)
- POLR2G (RNA polymerase II subunit G)
- POLR2H (RNA polymerase II, I and III subunit H)
- POLR2I (RNA polymerase II subunit I)
- POLR2L (RNA polymerase II, I and III subunit L)
- POLR3A (RNA polymerase III subunit A)
- POLR3C (RNA polymerase III subunit C)
- POLR3D (RNA polymerase III subunit D)
- POLR3E (RNA polymerase III subunit E)
- POLR3F (RNA polymerase III subunit F)
- POLR3G (RNA polymerase III subunit G)
- POLR3H (RNA polymerase III subunit H)
- POLR3K (RNA polymerase III subunit K)
- PRKAG2 (protein kinase AMP-activated non-catalytic subunit gamma 2)
- RECQL5 (RecQ like helicase 5)
- RPAP1 (RNA polymerase II associated protein 1)
- SUPT6H (SPT6 homolog, histone chaperone and transcription elongation factor)
- URI1 (URI1 prefoldin like chaperone)
- UXT (ubiquitously expressed prefoldin like chaperone)
